UDP-glucose:hexose-1-phosphate uridylyltransferase activity
Arabidopsis thaliana, Gene Ontology annotations

Catalysis of the reaction: alpha-D-galactose 1-phosphate + UDP-D-glucose = alpha-D-glucose 1-phosphate + UDP-D-galactose.

Identifier: GO:0008108
Parent terms: is a uridylyltransferase activity
Aspect: molecular function
Evidence codes: IEA electronic annotation

Genes annotated directly (1):
- AT5G18200 (putative galactose-1-phosphate uridyltransferase): enables, IEA
